# SPATA5

Organism: Homo sapiens
Source: miEAA, NPInter mature

microRNAs (6):
hsa-miR-3183, hsa-miR-325, hsa-miR-1291, hsa-miR-1248, hsa-miR-135a-3p, hsa-miR-4326
